Machado-Joseph disease
Drosophila melanogaster, Alliance of Genome Resources disease annotations

An autosomal dominant cerebellar ataxia that is characterized by slow degeneration of the hindbrain and has material basis in expansion of CAG triplet repeats (glutamine) in the ATXN3 gene.

Identifier: DOID:1440
Synonyms: autosomal dominant striatonigral degeneration; Azorean ataxia; Azorean disease; Azorean Neurologic Disease; Joseph Azorean Disease; Joseph Disease
Parent terms: is a autosomal dominant cerebellar ataxia
Evidence codes: IEA electronic annotation

Associated genes (5):
- Gfat2 (Glutamine:fructose-6-phosphate aminotransferase 2): implicated via orthology, IEA based on gfat-1 (Cel)
- Gfat1 (Glutamine:fructose-6-phosphate aminotransferase 1): implicated via orthology, IEA based on gfat-1 (Cel)
- Vmat (Vesicular monoamine transporter): marker via orthology, IEA based on Slc18a2 (Rno)
- ple (pale): marker via orthology, IEA based on Th (Rno)
- Atg6 (Autophagy-related 6): marker via orthology, IEA based on BECN1 (Hsa)
